# FOSPHENYTOIN

Organism: Homo sapiens
Source: Probes & Drugs

Targets (10):
- SCN9A (sodium voltage-gated channel alpha subunit 9): blocker; drug target
- SCN8A (sodium voltage-gated channel alpha subunit 8): blocker; drug target
- SCN11A (sodium voltage-gated channel alpha subunit 11): blocker; drug target
- SCN5A (sodium voltage-gated channel alpha subunit 5): blocker; drug target
- SCN2A (sodium voltage-gated channel alpha subunit 2): blocker; drug target
- SCN4A (sodium voltage-gated channel alpha subunit 4): blocker; drug target
- SCN7A (sodium voltage-gated channel alpha subunit 7): blocker; drug target
- SCN10A (sodium voltage-gated channel alpha subunit 10): blocker; drug target
- SCN1A (sodium voltage-gated channel alpha subunit 1): blocker; drug target
- SCN3A (sodium voltage-gated channel alpha subunit 3): blocker; drug target
